Sec62/Sec63 complex
Homo sapiens, Gene Ontology annotations

A protein complex involved in the posttranslational targeting of proteins to the ER. In yeast, it is a tetrameric complex consisting of Sec62p, Sec63p, Sec71p and Sec72p.

Identifier: GO:0031207
Synonyms: ER protein translocation subcomplex; Sec62/63 complex
Parent terms: is a membrane protein complex; is a endoplasmic reticulum protein-containing complex; part of endoplasmic reticulum Sec complex
Aspect: cellular component
Evidence codes: IBA biological aspect of ancestor

Genes annotated directly (1):
- SEC63 (SEC63 protein translocation regulator): part of, IBA
